# Autosomal recessive isolated optic atrophy ORPHA:98676

Organism: Homo sapiens
Source: Enrichr library Orphanet Augmented 2021
Set type: genes associated with a disease
Resource: http://www.orphadata.org/

Genes (104):
- ABCF2 (ATP binding cassette subfamily F member 2)
- ACO2 (aconitase 2)
- AFG3L2 (AFG3 like matrix AAA peptidase subunit 2)
- AHCY (adenosylhomocysteinase)
- AHSA1 (activator of HSP90 ATPase activity 1)
- AIMP2 (aminoacyl tRNA synthetase complex interacting multifunctional protein 2)
- ATP5F1B (ATP synthase F1 subunit beta)
- BYSL (bystin like)
- C1QBP (complement C1q binding protein)
- CCDC51 (coiled-coil domain containing 51)
- CCT3 (chaperonin containing TCP1 subunit 3)
- CCT7 (chaperonin containing TCP1 subunit 7)
- CCT8 (chaperonin containing TCP1 subunit 8)
- CHCHD3 (coiled-coil-helix-coiled-coil-helix domain containing 3)
- CHCHD4 (coiled-coil-helix-coiled-coil-helix domain containing 4)
- CIAPIN1 (cytokine induced apoptosis inhibitor 1)
- COQ3 (coenzyme Q3, methyltransferase)
- CSTF2 (cleavage stimulation factor subunit 2)
- CYC1 (cytochrome c1)
- DCTPP1 (dCTP pyrophosphatase 1)
- DLAT (dihydrolipoamide S-acetyltransferase)
- DPH2 (diphthamide biosynthesis 2)
- DRG1 (developmentally regulated GTP binding protein 1)
- EIF3B (eukaryotic translation initiation factor 3 subunit B)
- EIF3I (eukaryotic translation initiation factor 3 subunit I)
- EIF5A (eukaryotic translation initiation factor 5A)
- ELAC2 (elaC ribonuclease Z 2)
- ERAL1 (Era like 12S mitochondrial rRNA chaperone 1)
- FARSA (phenylalanyl-tRNA synthetase subunit alpha)
- FH (fumarate hydratase)
- GLO1 (glyoxalase I)
- GOT2 (glutamic-oxaloacetic transaminase 2)
- HSD17B10 (hydroxysteroid 17-beta dehydrogenase 10)
- HSPA9 (heat shock protein family A (Hsp70) member 9)
- IARS2 (isoleucyl-tRNA synthetase 2, mitochondrial)
- IFRD2 (interferon related developmental regulator 2)
- ILF2 (interleukin enhancer binding factor 2)
- IMMT (inner membrane mitochondrial protein)
- IMPDH2 (inosine monophosphate dehydrogenase 2)
- KARS1 (lysyl-tRNA synthetase 1)
- MAIP1 (matrix AAA peptidase interacting protein 1)
- MCAT (malonyl-CoA-acyl carrier protein transacylase)
- MDH1 (malate dehydrogenase 1)
- MDH2 (malate dehydrogenase 2)
- MRPL11 (mitochondrial ribosomal protein L11)
- MRPL12 (mitochondrial ribosomal protein L12)
- MRPL15 (mitochondrial ribosomal protein L15)
- MRPL37 (mitochondrial ribosomal protein L37)
- MRPL39 (mitochondrial ribosomal protein L39)
- MRPL45 (mitochondrial ribosomal protein L45)
- MRPL58 (mitochondrial ribosomal protein L58)
- MRPS16 (mitochondrial ribosomal protein S16)
- MRPS2 (mitochondrial ribosomal protein S2)
- MRPS27 (mitochondrial ribosomal protein S27)
- MRPS35 (mitochondrial ribosomal protein S35)
- MRPS7 (mitochondrial ribosomal protein S7)
- MRPS9 (mitochondrial ribosomal protein S9)
- MTCH2 (mitochondrial carrier 2)
- NDUFA8 (NADH:ubiquinone oxidoreductase subunit A8)
- NDUFAB1 (NADH:ubiquinone oxidoreductase subunit AB1)
- NPM3 (nucleophosmin/nucleoplasmin 3)
- NSDHL (NAD(P) dependent 3-beta-hydroxysteroid dehydrogenase NSDHL)
- PA2G4 (proliferation-associated 2G4)
- PARS2 (prolyl-tRNA synthetase 2, mitochondrial)
- PDCD2L (programmed cell death 2 like)
- PES1 (pescadillo ribosomal biogenesis factor 1)
- POLDIP2 (DNA polymerase delta interacting protein 2)
- POP7 (POP7 ribonuclease P/MRP subunit)
- PPIL1 (peptidylprolyl isomerase like 1)
- PRDX3 (peroxiredoxin 3)
- PRMT5 (protein arginine methyltransferase 5)
- PSMB5 (proteasome 20S subunit beta 5)
- PSMB7 (proteasome 20S subunit beta 7)
- PSMC2 (proteasome 26S subunit, ATPase 2)
- PSMC3 (proteasome 26S subunit, ATPase 3)
- PSMD14 (proteasome 26S subunit, non-ATPase 14)
- PSMD3 (proteasome 26S subunit, non-ATPase 3)
- PSMD8 (proteasome 26S subunit, non-ATPase 8)
- RAN (RAN, member RAS oncogene family)
- RRP9 (ribosomal RNA processing 9, U3 small nucleolar RNA binding protein)
- RTCB (RNA 2',3'-cyclic phosphate and 5'-OH ligase)
- RTN4IP1 (reticulon 4 interacting protein 1)
- SAE1 (SUMO1 activating enzyme subunit 1)
- SAMM50 (SAMM50 sorting and assembly machinery component)
- SFXN4 (sideroflexin 4)
- SLC25A5 (solute carrier family 25 member 5)
- SNRNP25 (small nuclear ribonucleoprotein U11/U12 subunit 25)
- SNRPC (small nuclear ribonucleoprotein polypeptide C)
- STIP1 (stress induced phosphoprotein 1)
- STOML2 (stomatin like 2)
- TACO1 (translational activator of cytochrome c oxidase I)
- TIMM23 (translocase of inner mitochondrial membrane 23)
- TMEM177 (transmembrane protein 177)
- TMX2 (thioredoxin related transmembrane protein 2)
- TRAP1 (TNF receptor associated protein 1)
- TSFM (Ts translation elongation factor, mitochondrial)
- TUFM (Tu translation elongation factor, mitochondrial)
- UQCRC1 (ubiquinol-cytochrome c reductase core protein 1)
- UQCRC2 (ubiquinol-cytochrome c reductase core protein 2)
- VCP (valosin containing protein)
- VDAC2 (voltage dependent anion channel 2)
- WDR77 (WD repeat domain 77)
- XRCC6 (X-ray repair cross complementing 6)
- YME1L1 (YME1 like 1 ATPase)
